Organism: Homo sapiens
Source: Gene Ontology annotations
Aspect: biological process
Evidence codes: IEA electronic annotation

Genes annotated directly (1):
- NPPA (natriuretic peptide A): involved in, IEA

GO term: negative regulation of collecting lymphatic vessel constriction
Any process that stops, prevents or reduces the frequency, rate or extent of collecting lymphatic vessel constriction.
Identifier: GO:1903815
Synonyms: down regulation of collecting lymphatic vessel constriction; down regulation of lymphatic vessel myogenic constriction; down-regulation of collecting lymphatic vessel constriction; down-regulation of lymphatic vessel myogenic constriction; downregulation of collecting lymphatic vessel constriction; downregulation of lymphatic vessel myogenic constriction
Parent terms: is a negative regulation of multicellular organismal process; is a regulation of collecting lymphatic vessel constriction
Regulates: negatively regulates collecting lymphatic vessel constriction
